Set: elk3
Organism: Homo sapiens
Source: Harmonizome dataset GeneRIF Biological Term Annotations
Set type: biological term
Association: gene-biological term associations from literature-supported statements describing functions of genes
Measurement: association by literature curation
ELK3, ETS-domain protein (SRF accessory protein 2). This gene encodes a member of the ETS-domain transcription factor family and the ternary complex factor (TCF) subfamily. Proteins in this subfamily regulate transcription when recruited by serum response factor to bind to serum response elements. This protein is activated by signal-induced phosphorylation; studies in rodents suggest that it is a transcriptional inhibitor in the absence of Ras, but activates transcription when Ras is present. Alternate splicing results in multiple transcript variants. [provided by RefSeq, Jan 2015] (NCBI Entrez Gene Database, 2004)

Genes (2):
NRAS, ELK3
